# Macrophage, Endometrium

Organism: Homo sapiens
Source: CellMarker 2.0
Tissue: Endometrium
Condition: normal

Marker genes (1):
- MS4A7 (membrane spanning 4-domains A7): experiment (PMID 33685511)

Cell Ontology: CL:0000235
Papers: Single-cell transcriptomic analysis of eutopic endometrium and ectopic lesions of adenomyosis. Cell & bioscience 2021 (PMID 33685511)
